mRNA regulatory element binding translation repressor activity
Xenopus laevis, Gene Ontology annotations

Antagonizes the ribosome-mediated translation of mRNA into a polypeptide via direct binding (through a selective and non-covalent interaction) to nucleic acid.

Identifier: GO:0000900
Synonyms: translation repressor activity, mRNA regulatory element binding
Parent terms: is a translation repressor activity
Aspect: molecular function
Evidence codes: IEA electronic annotation; ISS sequence or structural similarity

Genes annotated directly (4):
- cpeb1.S (cytoplasmic polyadenylation element binding protein 1 S homeolog): enables, ISS
- cpeb1.L (cytoplasmic polyadenylation element binding protein 1 L homeolog): enables, ISS
- paip2b.L (poly(A) binding protein interacting protein 2B L homeolog): enables, IEA
- paip2b.S (poly(A) binding protein interacting protein 2B S homeolog): enables, IEA
